dihydrofolate metabolic process
Pseudomonas aeruginosa PAO1, Gene Ontology annotations

The chemical reactions and pathways involving dihydrofolate, the dihydroxylated derivative of folate.

Identifier: GO:0046452
Synonyms: dihydrofolate metabolism
Parent terms: is a folic acid-containing compound metabolic process; is a dicarboxylic acid metabolic process
Child terms with annotated genes: dihydrofolate biosynthetic process (1)
Aspect: biological process
Evidence codes: IBA biological aspect of ancestor

Genes annotated directly (1):
- folA (dihydrofolate reductase): involved in, IBA

Further genes annotated to more specific terms (1):
- folC (folylpolyglutamate synthetase)
